Organism: Homo sapiens
Source: CellMarker 2.0
Tissue: Peritoneal fluid
Condition: normal

Marker genes (1):
- CD8A (CD8 subunit alpha): reported as CD8; experiment (PMID 31907005)

Cell type: Cytotoxic T cell, Peritoneal fluid
Cell Ontology: CL:0000910
Papers: Mass cytometry analysis reveals a distinct immune environment in peritoneal fluid in endometriosis: a characterisation study. BMC medicine 2020 (PMID 31907005)
